Relations of Homo sapiens BRK1 in MSigDB transcription factor motif sets, through Pathway Commons

BRK1 has its expression controlled by MEIS1; NRF1.